Organism: Mus musculus (genes given as human orthologs)
Source: Harmonizome
observed phenotypes of transgenic mice collected from mouse phenotyping studies

## female preputial gland hypoplasia
underdevelopment or reduced size, usually due to a reduced number of cells, of any of the paired, lobulated, modified sebaceous glands located on the side of the clitoris in female rodents (Mammalian Phenotype Ontology, MP_0013313)
Genes: GATA5

## abnormal flocculonodular lobe morphology
any structural anomaly of the small region of the cerebellum that is posterior to the posteriolateral fissure in humans; it receives input from the inferior and medial vestibular nuclei and sends fibers back to the vestibular nuclei, and processes and integrates these signals to allow for the constant maintenance of balance (Mammalian Phenotype Ontology, MP_0009961)
Genes: ARCN1

## reduced nmda-mediated synaptic currents
reduction in the measured amplitude, current density or duration of response to stimulation of NMDA receptors (Mammalian Phenotype Ontology, MP_0001902)
Genes: DAPK1, FABP7, FOSB, GRIN2A, KIF17, SHANK3

## abnormal olfactory bulb outer nerve layer morphology
any structural anomaly of the outermost layer of the olfactory bulb; consists primarily of olfactory afferent axons and ensheathing glia (Mammalian Phenotype Ontology, MP_0010057)
Genes: NMNAT2, RORA

## increased ganglioneuroma incidence
greater than the expected number of a benign neoplasm composed of mature ganglionic neurons in a given population in a given time period; cells may be scattered singly or in clumps within a relatively abundant and dense stroma of neurofibrils and collagenous fibers (Mammalian Phenotype Ontology, MP_0010362)
Genes: RET

## spiral modiolar artery stenosis
abnormal narrowing of the artery which parallels the spiral ganglion in the root of the spiral lamina of the modiolus and serves the ganglion and the cochlear duct and its contents (Mammalian Phenotype Ontology, MP_0004630)
Genes: APOE

## abnormal hair follicle melanin granule distribution
anomaly in the spatial arrangement of particles produced by melanocytes that confer color in the hair follicle (Mammalian Phenotype Ontology, MP_0009555)
Genes: ADAMTS20

## abnormal dermal melanocyte morphology
any structural anomaly of the cells that produce pigment in the dermis (Mammalian Phenotype Ontology, MP_0009386)
Genes: BRAF

## decreased compact bone volume
less than normal amount of space occupied by compact bone tissue in the skeleton (Mammalian Phenotype Ontology, MP_0010965)
Genes: IGHM, JAK1, POSTN, PRDM5

## abnormal small intestine placement
different location or arrangement of the small intestinal tract (Mammalian Phenotype Ontology, MP_0000497)
Genes: PDX1

## abnormal nociceptor morphology
any structural anomaly of any of the peripheral receptors for pain, including receptors sensitive to painful mechanical stimuli, extreme heat or cold, and chemical stimuli (Mammalian Phenotype Ontology, MP_0000969)
Genes: LGALS1, SHC2

## abnormal second pharyngeal arch artery morphology
any structural anomaly of the vessels formed within the second pair of branchial arches in embryogenesis (Mammalian Phenotype Ontology, MP_0010356)
Genes: CCM2, HAND2, NRP1, RDH10, RIPPLY3

## absent cerebellum vermis lobule viii
missing part of the inferior vermis of the cerebellum (vermis lobule VIII) (Mammalian Phenotype Ontology, MP_0000870)
Genes: MSX2

## pulmonary hyperemia
increased amount of blood flow into the lungs (Mammalian Phenotype Ontology, MP_0010855)
Genes: ASH1L, CAV1

## absent retinal cone cells
absence of one of the photoreceptor cell types in the retina, in which the photopigment is in invaginations of the cell membrane of the outer segment (Mammalian Phenotype Ontology, MP_0008447)
Genes: MITF, PRPH2

## abnormal vitamin c level
any anomaly in the concentration of L-ascorbic acid (vitamin C), which is a common co-factor and has anti-oxidant activities in many species (Mammalian Phenotype Ontology, MP_0011229)
Genes: AKR1A1, AKR1B1, RGN, SLC23A1, SLC23A2

## abnormal oligodendrocyte apoptosis
change in the timing or the number of oligodendrocytes undergoing programmed cell death (Mammalian Phenotype Ontology, MP_0010205)
Genes: CNTF, TENM4, TNFRSF21

## uterine cervix hypoplasia
underdevelopment or reduced size of the cervix, usually due to a reduced number of cells (Mammalian Phenotype Ontology, MP_0009227)
Genes: HOXA13

## uterus hypertrophy
increase in the bulk size of the female muscular organ of gestation due to cell enlargement (Mammalian Phenotype Ontology, MP_0009083)
Genes: BAX

## increased pituitary melanotroph tumor incidence
greater than the expected number of neoplasms derived from the cells of intermediate pituitary that produce melanocyte stimulating hormone and other peptides from the post-translational processing of pro-opiomelanocortin (POMC) (Mammalian Phenotype Ontology, MP_0010351)
Genes: RB1

## abnormal atrioventricular node morphology
any structural anomaly of the small nodular mass of specialized muscle fibers located in the interatrial septum near the opening of the coronary sinus; this node gives rise to the electrical connection between the atria and ventricles and responds to the sinoatrial node (Mammalian Phenotype Ontology, MP_0004114)
Genes: NKX2-5

## abnormal aorta elastin content
anomaly in the physical amount of elastin in the aorta compared to the normal state (Mammalian Phenotype Ontology, MP_0003905)
Genes: ATP7A, ELN, FBN1, LOX

## absent lamina terminalis
absence of the anterior-most (rostral) portion of the wall of the neural tube, formed by closure of the anterior neuropore; agenesis of the lamina terminalis results in anencephaly (Mammalian Phenotype Ontology, MP_0012541)
Genes: CDON, ELP1

## abnormal right lung caudal lobe morphology
Genes: GLI3

## abnormal gonad rudiment morphology
any structural anomaly of the undifferentiated mesoderm that gives rise to the gonads (Mammalian Phenotype Ontology, MP_0005651)
Genes: PBX1, SCRIB

## abnormal inner hair cell synaptic ribbon morphology
any structural anomaly in the presynaptic active zone of mature cochlear IHCs which usually contain a single synaptic ribbon, i.e. a submicrometer, electron-dense structure tethering synaptic vesicles; each spiral ganglion neuron receives input from only one IHC synapse (Mammalian Phenotype Ontology, MP_0004562)
Genes: BSN, CACNA1D, OTOF, PAX8, SLC17A8

## abnormal cortical intermediate zone morphology
any structural anomaly of the region of the developing mammalian cortex that extends between the ventricular zone and the cortical plate (CP); normally, the IZ is a region of tangential migration of cells, and at midgestation, the lower part of the IZ develops into the subventricular zone (Mammalian Phenotype Ontology, MP_0008457)
Genes: HSPA5, MCPH1, NR2E1

## hindbrain hypoplasia
underdevelopment or reduced size, usually due to a reduced number of cells, of the part of the brain developed from the posterior of the three primary brain vesicles of the embryonic neural tube from which the metencephalon and myelencephalon are derived (Mammalian Phenotype Ontology, MP_0012264)
Genes: ERF, HSD17B7

## ventricular cardiomyopathy
diseases of the ventricles of the heart (Mammalian Phenotype Ontology, MP_0002952)
Genes: BIN1, CALR, LTBP4, CCN3

## abnormal kidney venous blood vessel morphology
any structural anomaly of the network of tubes that return blood from the renal tissues to the systemic circulation (Mammalian Phenotype Ontology, MP_0011311)
Genes: FOXC1, LEFTY1


Collection: MPO Gene-Phenotype Associations
